Cell type: Corneal epithelial progenitor cell, Embryonic stem cell
Species: Homo sapiens
Database: CellMarker 2.0
Papers: Differentiation of human embryonic stem cells into corneal epithelial progenitor cells under defined conditions. PloS one 2017 (PMID 28813511)
Tissue: Embryonic stem cell
Condition: normal

Marker genes (1):
- ABCG2 (ATP binding cassette subfamily G member 2 (JR blood group)): experiment (PMID 28813511)
